response to 11-deoxycorticosterone
Homo sapiens, Gene Ontology annotations

Any process that results in a change in state or activity of a cell or an organism (in terms of movement, secretion, enzyme production, gene expression, etc.) as a result of a 11-deoxycorticosterone stimulus.

Identifier: GO:1903496
Parent terms: is a response to mineralocorticoid; is a response to alcohol; is a response to ketone
Aspect: biological process
Evidence codes: IBA biological aspect of ancestor

Genes annotated directly (1):
- CSN1S1 (casein alpha s1): involved in, IBA
